abnormal urine cytology
Homo sapiens, Harmonizome dataset HPO Gene-Disease Associations

An anomalous finding in the examination of the urine for cells. (Human Phenotype Ontology, HP_0012614)

Link: http://compbio.charite.de/hpoweb/showterm?id=HP:0012614
Set type: phenotype
Association: gene-phenotype associations by mapping disease genes to disease phenotypes
Measurement: association by data aggregation

Genes (65):
LMNB2 OCRL KCNE5 STAT1 LPIN2 TREX1 GATA3 APOA1 MYH9 ACSL4 MYO1E CD2AP GBA1 FN1 LYZ TRAF3IP2 PRTN3 FGA GLA CTNS LMX1B SLC37A4 GDF2 UMPS CFH
CLEC7A HMOX1 CLDN19 WT1 IL17RA COL4A3 COL4A5 MMACHC FAN1 LAMB2 CLDN16 SCARB2 COL4A1 HBB HPRT1 PTPN22 TSC2 HLA-DPB1 DNASE1L3 YAP1 AGGF1 CLCN5 ENG H19 APRT
POU6F2 ACVRL1 SLITRK6 AGXT CARD9 DIS3L2 CFHR5 TSC1 COL4A4 AMMECR1 IL17F ADAMTS13 SMAD4 COL3A1 CTLA4
